GDP-4-dehydro-6-deoxy-D-mannose reductase activity
Pseudomonas aeruginosa PAO1, Gene Ontology annotations

Catalysis of the reaction: GDP-6-deoxy-D-mannose + NAD(P)+ = GDP-4-dehydro-6-deoxy-D-mannose + NAD(P)H + H+.

Identifier: GO:0033705
Parent terms: is a oxidoreductase activity, acting on the CH-OH group of donors, NAD or NADP as acceptor
Aspect: molecular function
Evidence codes: IDA direct assay; IEA electronic annotation

Genes annotated directly (1):
- rmd (oxidoreductase Rmd): enables, IDA PMID:11856318; IEA
